# ABprpaaap

Organism: Caenorhabditis elegans
Source: Alliance of Genome Resources curated wild-type expression

embryonic cell

Genes expressed here (5):
- egl-18 (Putative transcription factor egl-18): (Nematoda Life Stage, in situ reporter) PMID:11532911
- elt-6 (Transcription factor elt-6): (Nematoda Life Stage, in situ reporter) PMID:11532911
- hlh-2 (Helix-loop-helix protein hlh-2): (Nematoda Life Stage, immunohistochemistry) PMID:9187144
- pes-1 (Forkhead box protein pes-1): (Nematoda Life Stage, in situ reporter) PMID:8162851
- ten-1 (EGF-like domain-containing protein;Teneurin-1;Tox-GHH domain-containing protein): (Nematoda Life Stage, in situ reporter) PMID:15936327

Identifier: WBbt:0006490
Parent terms: is a embryonic cell
